Organism: Rattus norvegicus
Source: miEAA, GO Annotations indirect mature

microRNAs (6):
- rno-miR-125a-3p
- rno-miR-125a-5p
- rno-miR-181c-5p
- rno-miR-199a-5p
- rno-miR-27a-3p
- rno-miR-455-5p

microRNA set: detection of lipopolysaccharide (GO:0032497)
